# iodide transport

Organism: Homo sapiens
Source: Gene Ontology annotations
Aspect: biological process
Evidence codes: IDA direct assay; IEA electronic annotation; IMP mutant phenotype

The directed movement of iodide into, out of or within a cell, or between cells, by means of some agent such as a transporter or pore.

Genes annotated directly (7):
- SLC26A7 (solute carrier family 26 member 7): involved in, IMP PMID:31372509; IEA
- MFSD8 (major facilitator superfamily domain containing 8): involved in, IEA
- ANO1 (anoctamin 1): involved in, IMP PMID:25201006
- SLC5A5 (solute carrier family 5 member 5): involved in, IMP PMID:12021185; IEA
- SLC26A4 (solute carrier family 26 member 4): involved in, IMP PMID:16684826
- SLC5A8 (solute carrier family 5 member 8): involved in, IDA PMID:12107270; IDA PMID:19864324
- KCNQ1 (potassium voltage-gated channel subfamily Q member 1): involved in, IEA

Further genes annotated to more specific terms (1):
- SLC5A6 (solute carrier family 5 member 6)

Identifier: GO:0015705
Parent terms: is a monoatomic anion transport; is a inorganic anion transport
Child terms with annotated genes: iodide transmembrane transport (2)
